# LINC02151

Organism: Homo sapiens
Source: Enrichr library lncHUB lncRNA Co-Expression
Set type: genes whose expression correlates most with the named gene across public RNA-seq samples
Resource: https://amp.pharm.mssm.edu/lnchub/

Genes (100):
ACTL6B, ADAM22, ADGRA1, ADGRB3, AMER3, AP3B2, APC2, ASIC1, ASIC4, ASTN1, ATAT1, ATCAY, BEST3, CA10, CACNG2, CARMIL3, CCNI2, CELSR3, CLASP2, CMTM5, CRMP1, CSPG5, DNER, DPP6, DRP2,
DSCAM, DSCAML1, ELFN2, EPN2, FAM181B, FXYD6, GALNT13, GDAP1L1, GPR158, GPR162, GPR17, GPR173, GRIA4, GRIK2, GRIK4, JPH4, KCNQ2, KIAA0408, LASP1NB, LHFPL3, LHFPL4, LINGO1, LRRC4C, LRRTM2, LRRTM3,
MAP2, MAST1, MEGF11, MMD2, MTCL3, MYT1, NALF1, NAP1L3, NCAM1, NLGN3, NRSN1, NRXN2, NSG2, OLIG1, PCDHGA1, PCDHGA10, PCDHGA2, PCDHGA3, PCDHGB7, PCDHGC4, PDZD4, PHYHIPL, PLPPR1, RASGEF1C, RGR,
RND2, RNF112, RTP5, SCN3A, SCRT1, SEZ6L, SHC3, SHD, SHISA7, SLAIN1, SLC8A3, SMIM18, SMIM45, SMOC1, SNTG1, SOX8, SVOP, TLCD3B, TNR, TRIM67, TUB, UNC79, UNC80, YPEL4, ZDHHC22
